Relations of Homo sapiens TMEM129 in curated interaction databases, through Pathway Commons

TMEM129 interacts with CPNE3 (BioGRID) [PMID 32614325]; DERL1 (BioGRID) [PMID 24807418, 25030448, 31289263]; DERL2 (BioGRID) [PMID 24807418]; DIS3 (BioGRID) [PMID 32614325]; DLC1 (IntAct/BioGRID) [PMID 24412244]; DNAJC13 (BioGRID) [PMID 32614325]; ESYT1 (BioGRID) [PMID 32614325]; FCGRT (BioGRID) [PMID 31289263]; HLA-A (BioGRID) [PMID 24807418, 25030448]; HNRNPH1 (BioGRID) [PMID 26760575]; HSPB1 (IntAct) [PMID 32814053]; HYOU1 (BioGRID) [PMID 32614325]; IDH3A (BioGRID) [PMID 32614325]; KCNA2 (BioGRID) [PMID 33961781]; MSANTD3 (IntAct/BioGRID) [PMID 24412244]; PDE3B (BioGRID) [PMID 32614325]; PDGFRL (IntAct/BioGRID) [PMID 24412244]; PSMD4 (BioGRID) [PMID 24807418]; RNF4 (BioGRID) [PMID 29180619]; SEL1L (BioGRID) [PMID 24807418]; SELENOS (BioGRID) [PMID 24807418]; SFXN1 (BioGRID) [PMID 32614325]; SLC30A5 (BioGRID) [PMID 32614325]; SSR4 (BioGRID) [PMID 32614325]; SYVN1 (BioGRID) [PMID 24807418].
TMEM129 interacts with TMX3 (BioGRID) [PMID 32614325]; TOP3B (BioGRID) [PMID 35748872]; TTR (IntAct) [PMID 32814053]; UBE2D1 (BioGRID) [PMID 25030448]; UBE2D3 (BioGRID) [PMID 24807418]; UBE2J2 (BioGRID) [PMID 24807418]; UCK2 (BioGRID) [PMID 32614325]; VCP (BioGRID) [PMID 24807418]; WFS1 (IntAct) [PMID 32814053].